# resistance to chemicals: decreased (paracetamol)

Organism: Saccharomyces cerevisiae S288C
Source: Saccharomyces Genome Database phenotype annotations

Genes whose perturbation gives this phenotype (5):
- YUH1 (ubiquitin-specific protease YUH1): null, classical genetics PMID:29258884
- UBP13 (ubiquitin-specific protease UBP13): null, classical genetics PMID:29258884
- UBP7 (ubiquitin-specific protease UBP7): null, classical genetics PMID:29258884
- TRP1 (phosphoribosylanthranilate isomerase TRP1): null, classical genetics PMID:29978260
- UBP3 (mRNA-binding ubiquitin-specific protease UBP3): null, classical genetics PMID:29258884

Parent terms: is a resistance to chemicals: decreased
